lysine transport
Rattus norvegicus, Gene Ontology annotations

The directed movement of lysine, 2,6-diaminohexanoic acid, into, out of or within a cell, or between cells, by means of some agent such as a transporter or pore.

Identifier: GO:0015819
Parent terms: is a basic amino acid transport; is a L-lysine transport
Aspect: biological process
Evidence codes: IDA direct assay; ISO sequence orthology

Genes annotated directly (3):
- Slc66a1 (solute carrier family 66 member 1): involved in, ISO
- Slc7a1 (solute carrier family 7 member 1): involved in, ISO
- Slc7a3 (solute carrier family 7 member 3): involved in, IDA PMID:9079705
